# Inhibitory neuron, Auditory cortex

Organism: Homo sapiens
Source: CellMarker 2.0
Tissue: Auditory cortex
Condition: normal

Marker genes (1):
- GAD1 (glutamate decarboxylase 1): experiment (PMID 32404418)

Cell Ontology: CL:0008029
Papers: Single-nucleus RNA sequencing of mouse auditory cortex reveals critical period triggers and brakes. Proceedings of the National Academy of Sciences of the United States of America 2020 (PMID 32404418)
